Compounds and their targets, DGIdb
Organism: Homo sapiens
Each line gives the genes, then the name.

TMEM97 (inhibitor; GuideToPharmacology) -> SM 21
TMPRSS15 (TTD) -> US9024044, 3
TMPRSS15 (TTD) -> US9024044, 62
TMPRSS15 (TTD) -> US9024044, 1
TMPRSS15 (TTD) -> US9346821, B-13
TMPRSS15 (TTD) -> US9346821, A-20
TMPRSS15 (TTD) -> US8609715, A-1
TMPRSS15 (TTD) -> US8609715, A-26
TMPRSS15 (TTD) -> US8609715, B-61
TMPRSS15 (TTD) -> US9346821, B-42
TMPRSS15 (TTD) -> US9024044, 2
TMPRSS15 (TTD) -> US9024044, 4
TMPRSS15 (inhibitor; GuideToPharmacology) -> SUCUNAMOSTAT
TMPRSS2 (inhibitor; GuideToPharmacology) -> MM3122
TMPRSS2 (inhibitor; GuideToPharmacology); F10 (inhibitor; ChEMBL, GuideToPharmacology, TdgClinicalTrial) -> OTAMIXABAN
TMPRSS2 (inhibitor; GuideToPharmacology); ST14 (inhibitor; GuideToPharmacology) -> I-432
TMPRSS2 (inhibitor; GuideToPharmacology); ST14 (inhibitor; GuideToPharmacology) -> N-0385
TMPRSS2 (inhibitor; GuideToPharmacology); TMPRSS11D (inhibitor; GuideToPharmacology) -> COMPOUND 5 [PMID: 21741839]
TMSB4X (PharmGKB) -> TIMBETASIN
TNC (TTD) -> Dihydroxyaluminium
TNC (TTD) -> F-16-131I
TNC (TTD) -> F-16-IL-2 fusion protein
TNC (TTD) -> OMBURTAMAB
TNC (TdgClinicalTrial) -> IODINE I 131 MONOCLONAL ANTIBODY 81C6
TNC (binder; ChEMBL) -> 81C6 131I
TNC (binder; ChEMBL) -> F16SIP 131I
TNC (other/unknown; ChEMBL) -> F16IL2
TNC (other/unknown; ChEMBL) -> TENATUMOMAB
TNF (NCI) -> MEROPENEM ANHYDROUS
TNF (NCI) -> MITOMYCIN C ANALOG KW-2149
TNF (NCI) -> IMMUNOSTIMULANT
TNF (NCI) -> PNEUMOCOCCAL POLYVALENT VACCINE
TNF (NCI) -> HUANG LIAN
TNF (TTD) -> Golnerminogene pradenovac
TNF (TTD) -> AN0128
TNF (TTD) -> RDP58
TNF (TTD) -> AP-301-IH
TNF (TTD) -> PF-06410293
TNF (TTD) -> AST-005
TNF (TTD) -> ESBA-105
